Set: Increased Testis Weight MP:0004851
Species: Mus musculus
Database: Enrichr library MGI Mammalian Phenotype Level 4 2024
Set type: genes associated with a phenotype
Resource: http://www.informatics.jax.org/

Genes (20):
Aqp8, Cdkn2a, Chst8, Csf1, Dkkl1, Fmr1, Gkap1, Gstk1, Ids, Inha, Lancl1, Lgr4, Nos2, Plcb1, Safb2, Slc14a1, Slc14a2, Tbc1d4, Timp1, Vdr
